Organism: Homo sapiens
Source: Alliance of Genome Resources disease annotations
Evidence codes: IAGP association of genotype and phenotype; IEA electronic annotation

Associated genes (2):
- EIF2S3 (eukaryotic translation initiation factor 2 subunit gamma): implicated, IAGP | implicated via orthology, IEA based on GCD11 (Sce)
- EIF2S3B (eukaryotic translation initiation factor 2 subunit gamma B): implicated via orthology, IEA based on GCD11 (Sce)

Disease: MEHMO syndrome
A syndromic X-linked intellectual disability characterized by severe intellectual deficit, epilepsy, microcephaly, hypogenitalism and obesity with variable occurrence of growth delay and diabetes that has material basis in hemizygous mutation in the EIF2S3 gene on chromosome Xp22.
Identifier: DOID:0060801
Synonyms: Borck type of X-linked syndromic mental retardation; EIF2S3-RELATED CONDITION; MEHMO; mental retardation, epileptic seizures, hypogonadism and hypogenitalism, microcephaly, and obesity; MRXS20; MRXS25
Parent terms: is a syndromic X-linked intellectual disability; is a X-linked recessive disease; is a microcephaly; is a epilepsy; is a hypogonadism; is a syndrome; is a obesity
